# PMC5840674-ol-15-04-5517.nxml--ZBTB20 ZBTB20

Organism: Homo sapiens
Source: Enrichr library Rummagene transcription factors
Set type: gene sets mined from supplementary tables of open-access papers
Resource: https://rummagene.com/

Genes (10):
ARHGAP1 CDK2 E2F5 GGPS1 IL11 MAPK10 PPP1R13L SEC62 SPRY1 TGFA

Study: PMC5840674
